chromatin binding
Candida dubliniensis CD36, Gene Ontology annotations

Binding to chromatin, the network of fibers of DNA, protein, and sometimes RNA, that make up the chromosomes of the eukaryotic nucleus during interphase.

Identifier: GO:0003682
Parent terms: is a binding
Child terms with annotated genes: chromatin DNA binding (5); nucleosome binding (3)
Aspect: molecular function
Evidence codes: IEA electronic annotation

Genes annotated directly: enables, IEA (10):
CDC54, SMX4, DNA2, CD36_46680, RFC2, POL1, CD36_45440, RFC1, CD36_05420, CD36_63130

Further genes annotated to more specific terms (8):
- CD36_03160 (chromatin-remodeling ATPase)
- CD36_06840 (chromatin-remodeling ATPase)
- CD36_10240 (transcription factor TFIIIC subunit)
- CD36_16230 (uncharacterized protein)
- CD36_41800 (transcription factor TFIIIC subunit)
- CD36_44210 (transcription factor TFIIIC subunit)
- ISW2 (DNA translocase)
- TFC4 (transcription factor TFIIIC subunit)
